congenital myasthenic syndrome 2A
Homo sapiens, Rat Genome Database disease ontology annotations

A congenital myasthenic syndrome characterized by autosomal dominant inheritance of postsynaptic neuromuscular junction defects, early-onset progressive muscle weakness, and prolonged opening and activity of the acetylcholine receptor channel that has material basis in heterozygous mutation in the CHRNB1 gene on chromosome 17p13.

Identifier: DOID:0110681
Synonyms: CMS2A; CMS IIA; congenital myasthenic syndrome 2A slow-channel
Parent terms: is a autosomal dominant disease; is a congenital myasthenic syndrome
Evidence codes: IAGP association of genotype and phenotype

Genes annotated directly (2):
- CHRNB1 (cholinergic receptor nicotinic beta 1 subunit): IAGP from ClinVar; IAGP from OMIM; IAGP from ClinVar PMID:10562302; 7 more
- CHRNA1 (cholinergic receptor nicotinic alpha 1 subunit): IAGP from ClinVar PMID:14719537; IAGP from ClinVar PMID:25741868
